Compound: PMID29671355-Compound-45a
Species: Homo sapiens
Database: Probes & Drugs

Targets (8):
- HDAC4 (histone deacetylase 4): biochemical pActivity 7.27
- HDAC5 (histone deacetylase 5): cellular pActivity 7.8
- HDAC9 (histone deacetylase 9): cellular pActivity 7.52
- HDAC3 (histone deacetylase 3): biochemical pActivity 4.6
- HDAC6 (histone deacetylase 6): cellular pActivity 5.21
- HDAC7 (histone deacetylase 7): cellular pActivity 7.64
- NCOR2 (nuclear receptor corepressor 2): biochemical pActivity 4.6
- HDAC8 (histone deacetylase 8): cellular pActivity 5.17
